Organism: Homo sapiens
Source: Enrichr library Rare Diseases GeneRIF ARCHS4 Predictions
Set type: genes associated with a disease
Resource: https://www.ncbi.nlm.nih.gov/gene/about-generif

Genes (200):
A1CF, ABCG2, ACE, ACE2, ACO1, ACOX1, ACSL5, ADAMDEC1, ADGRG7, AGPAT2, AKR7A3, ALDOB, ALPI, AMN, ANO6, ANPEP, AOC1, APOA4, APOBEC1, ATP8B1, BAIAP2L2, BTNL3, BTNL8, C11orf86, C17orf78,
C1orf115, C1R, C1S, CCDC68, CD151, CD248, CDH17, CDHR2, CDHR5, CDKN2B, CDX1, CDX2, CES2, CHP2, CIDEC, CLCA1, CLRN3, COL6A1, CPO, CREB3L3, CRIM1, CUBN, CYBRD1, CYP2C18, CYP2J2,
CYP4F12, CYP4F2, DDR2, DEFA5, DEFA6, DGAT1, DHRS11, DPEP1, DPP4, EHD2, ENPEP, ENTPD5, ENTPD8, EPAS1, EPCAM, EPS8L3, ERGIC1, ERICH4, FABP1, FABP2, FABP6, FBLN2, FBN1, FOSL2, GBA3,
GNA11, GNG12, GNS, GPA33, GPD1, GUCA2A, GUCA2B, GUCY2C, H6PD, HDLBP, HKDC1, HNF4A, HNF4G, HSD11B2, IL13RA1, ISX, ITGB1, ITLN2, KANK2, KHK, KRT20, LAMB2, LAMC1, LAMP1, LASP1,
LGALS4, LIMA1, LRP1, LRP10, MALL, MALRD1, MAOA, MEP1A, MEP1B, MGAM, MGAT4B, MGLL, MISP, MME, MOGAT2, MTMR11, MTTP, MUC13, MUC17, MVP, MXRA8, MYO1A, MYO1C, MYO1D, NAALADL1,
NAT2, NBL1, NDST1, NEK7, NHERF4, NID1, NR1H4, NR1I2, NUCB1, OAF, OTC, PAPSS2, PARVA, PBLD, PCK1, PCK2, PHGR1, PLB1, PLCB3, PLS1, PRAP1, PRR15L, PTPRH, PXDC1, RBP2,
RETSAT, RNF128, RP11-903H12.5, RRBP1, SDCBP2, SDF4, SEC16B, SELENOP, SEMA3G, SH3D19, SI, SLC10A2, SLC12A4, SLC13A1, SLC13A2, SLC1A1, SLC23A1, SLC39A14, SLC39A5, SLC46A3, SLC51B, SLC5A1, SLC5A12, SLC5A9, SLC6A19,
SLC7A9, SMPDL3A, SNX33, SULT1A2, TGFBR2, TGOLN2, TIMP2, TM4SF20, TMBIM1, TMEM127, TMEM176A, TMEM253, TMEM37, TMEM82, TMIGD1, TNFRSF1A, TNS3, TRAM2, TSPAN8, UGT2A3, USH1C, VDR, VIL1, XPNPEP2, ZG16

Gene set: Short bowel syndrome
